Organism: Xenopus laevis
Source: Gene Ontology annotations
Aspect: biological process
Evidence codes: IEA electronic annotation

Genes annotated directly (1):
- acadl.L (acyl-CoA dehydrogenase long chain L homeolog): acts upstream of or within, IEA

GO term: long-chain fatty acid catabolic process
The chemical reactions and pathways resulting in the breakdown of a long-chain fatty acid. A long-chain fatty acid has an aliphatic tail containing 13 to 22 carbons.
Identifier: GO:0042758
Synonyms: long-chain fatty acid breakdown; long-chain fatty acid catabolism; long-chain fatty acid degradation
Parent terms: is a long-chain fatty acid metabolic process; is a fatty acid catabolic process
